Atf-2 (Activating transcription factor-2)
Drosophila melanogaster, GTRD 18.06

Method: at least one ChIP-seq meta-cluster of the factor in the promoter, -1000 to +100 bp from the transcription start site

Bound genes (246):
Act5C, Adck1, Alg3, alien, amon, Aptx, aralar1, Art3, aru, asRNA:CR43257, asRNA:CR44512, asRNA:CR45804, Atat, bark, bcd, bgcn, Boot, Bug22, bves, CBP, Ccz1, CenG1A, CG10413, CG10747, CG11151,
CG11309, CG11857, CG12194, CG12299, CG1275, CG12929, CG12935, CG13501, CG13896, CG14100, CG14610, CG14762, CG14965, CG15120, CG15390, CG1607, CG1635, CG17778, CG17896, CG1792, CG18128, CG18622, CG18661, CG1888, CG2656,
CG2930, CG2993, CG3104, CG31789, CG32176, CG32767, CG33169, CG33170, CG3358, CG33792, CG34126, CG3437, CG3552, CG3609, CG3698, CG4294, CG4297, CG43293, CG4586, CG5098, CG5254, CG5611, CG5757, CG5973, CG6345,
CG6966, CG7099, CG7130, CG7601, CG7632, CG7639, CG7694, CG8079, CG8132, CG8320, CG8353, CG8360, CG8372, CG8892, CG9004, CG9147, CG9399, CHMP2B, chn, Chro, CIA30, Ciao1, cnn, Coq4, COX5A,
cpo, D19B, Dp1, Dpit47, Dus2, E23, eEF1gamma, eIF1, eIF2Bbeta, Elp5, EMC6, FBgn0086031, FBgn0259704, FBgn0259705, Fbw5, Fbxl4, Fem-1, Fkbp14, for, fray, frc, Gapdh2, glo, Gprk2, gro,
Gs2, Hexo2, HmgZ, hpo, HPS1, Hr96, Hrd3, Hs2st, Hsp83, imd, Ing5, Ino80, InR, Ip6k, l(1)G0320, l(2)gd1, Lk6, lncRNA:CR31044, lncRNA:CR31840, lncRNA:CR44810, lncRNA:CR44966, lncRNA:CR45277, lncRNA:CR45643, lncRNA:CR45668, Lon,
magu, mars, MED15, Mef2, MFS10, mir-4981, mir-9378, Mkk4, Mnat9, moody, mRpL23, mRpL41, mRpS10, mRpS23, mrt, Mtl, mtSSB, muskelin, nebu, Nelf-E, ninaG, Nuak, Nup37, Obp99b, org-1,
Pal1, PAN3, Pdrg1, Pex11ab, ph-p, Pi3K21B, PIG-F, PNPase, Polr2F, Ptpmeg2, PTPMT1, Pyroxd1, RabGGTa, RanGAP, Reg-5, Regnase-1, Reps, REPTOR, Rgl, Ripalpha, Rme-8, RpL14, RpL22, RpL24, RpL28,
RpL31, RpL34b, RpL7, RpLP0, RpS16, RpS21, RpS27, RpS28b, Setd3, sgll, Shc, sick, SLIRP2, Smg5, snoRNA:Me28S-A982a, snoRNA:Me28S-G2173, snoRNA:Me28S-G3255a, snoRNA:Or-aca5, snoRNA:Or-CD11a, snoRNA:Or-CD11b, snoRNA:Or-CD11c, snoRNA:Psi28S-1175a, snoRNA:Psi28S-2949, snoRNA:U49:66Da, snoRNA:U49:66Db,
Sox14, sp3, Sptz, Ssl1, Stt3A, tank, Tcs5, TfIIB, Tob, Top1, TRAM, Trp1, Try29F, tzn, Ugalt, Uhg4, unc-5, Vha100-2, Vha16-5, yin, yps
